Organism: Homo sapiens
Source: Harmonizome dataset TargetScan Predicted Conserved microRNA Targets
Set type: microRNA
Association: target gene-microRNA associations predicted using conserved miRNA seed sequences
Measurement: association by computational motif search

Genes (10):
- FOXP4 (forkhead box P4)
- BAZ2A (bromodomain adjacent to zinc finger domain 2A)
- SACM1L (SAC1 like phosphatidylinositide phosphatase)
- BCL11B (BCL11 transcription factor B)
- TET3 (tet methylcytosine dioxygenase 3)
- EML3 (EMAP like 3)
- RUNX1T1 (RUNX1 partner transcriptional co-repressor 1)
- NRF1 (nuclear respiratory factor 1)
- SLC43A2 (solute carrier family 43 member 2)
- PIK3R2 (phosphoinositide-3-kinase regulatory subunit 2)

Gene list: hsa-miR-3621
Link: http://www.targetscan.org/cgi-bin/targetscan/vert_70/targetscan.cgi?mirg=hsa-miR-3621
